GO term: retinyl-palmitate esterase activity
Species: Bos taurus
Database: Gene Ontology annotations
Description: Catalysis of the reaction: retinyl palmitate + H2O = retinol + palmitate + H+.
Identifier: GO:0050253
Parent terms: is a carboxylic ester hydrolase activity
Child terms with annotated genes: all-trans-retinyl-palmitate hydrolase, all-trans-retinol forming activity (2); all-trans-retinyl-palmitate hydrolase, 11-cis retinol forming activity (1)
Aspect: molecular function
Evidence codes: IBA biological aspect of ancestor; IEA electronic annotation; ISS sequence or structural similarity

Genes annotated directly (5):
- CEL (carboxyl ester lipase): enables, IBA
- LIPE (lipase E, hormone sensitive type): enables, IEA; ISS
- PNLIP (pancreatic lipase): enables, IEA
- PNPLA2 (patatin like phospholipase domain containing 2): enables, IEA; ISS
- PNPLA4 (patatin like phospholipase domain containing 4): enables, IEA

Further genes annotated to more specific terms (1):
- RPE65 (retinoid isomerohydrolase RPE65)
